Organism: Rattus norvegicus
Source: miRDB v6.0
Method: targets predicted by MirTarget, scored from 50 to 100; a score above 80 is most likely real

Predicted targets, score 80 to 90 (83):
Acsl4 Adgrg2 Ahcyl2 Asic2 Astn1 Baalc Bcl2 Bcl6 Bdkrb2 Bmp3 Bnc2 C15h8orf58 C16h8orf48 Calcr Cntn2 Creb3l2 Crkl Ctnnd2 Dcx Dpp3 Dpysl4 Edn2 Elmod1 Eml5 F13b
Fam107a Fbxo30 Frk Gpr22 Il4r Il6r Ing5 Kcna6 Lhx2 Map2k1 Mex3c Mgat4a Mta2 Mycn Nectin1 Notch2 Nrip3 Olig3 Pdgfrb Pea15 Plod1 Pnoc Ppm1l Ppp2r3a Prp2
Prtg Ptpn4 Rap1gds1 Rgs9 Rhoj Rtn4rl1 Sack1h Sar1a Scamp4 Scd Sft2d2 Shoc2 Slc25a27 Slc25a54 Slc44a2 Slc6a1 Smim15 Stx17 Synj1 Taf5 Tmeff2 Ubp1 Ucn2 Usf1 Vat1
Vdr Xpo5 Ythdc1 Zbtb20 Zdhhc16 Zdhhc17 Zfp281 Zfp644

Predicted targets, score 90 to 100 (37):
Gpr165 Strn3 Ubl4a Gmfb Htr2c Kitlg Shkbp1 Fam76a Kidins220 Agtrap Slc35g2 Ap1s2 Fam167a Tbl1xr1 Zmym4 Letm2 Snx15 Fgd6 Grem2 Dgkz Pacs1 Ppp1r11 Daam1 Tmem79 Akap6
Ttc19 Camta1 Ppfia1 Notch1 Capn5 Rras Arhgap1 Ccne2 Nav3 Zic5 Pdgfra Vamp2

Transcript models since retired from RefSeq, score 80 or more (2):
NM_001009424, NM_001108175

microRNA: rno-miR-34a-5p
